microRNA set: apolipoprotein B mRNA editing enzyme complex (GO:0030895)
Species: Homo sapiens
Database: miEAA, GO Annotations indirect mature

microRNAs (159):
hsa-miR-1-3p, hsa-miR-106a-5p, hsa-miR-106b-5p, hsa-miR-122-5p, hsa-miR-1227-3p, hsa-miR-1238-3p, hsa-miR-124-3p, hsa-miR-1250-3p, hsa-miR-1252-5p, hsa-miR-1273h-5p, hsa-miR-1278, hsa-miR-129-5p, hsa-miR-1295b-3p, hsa-miR-134-5p, hsa-miR-146a-3p, hsa-miR-149-3p, hsa-miR-150-5p, hsa-miR-153-5p, hsa-miR-17-5p, hsa-miR-183-3p, hsa-miR-186-3p, hsa-miR-193b-5p, hsa-miR-204-5p, hsa-miR-208a-3p, hsa-miR-208b-3p,
hsa-miR-20a-5p, hsa-miR-20b-5p, hsa-miR-211-5p, hsa-miR-216b-5p, hsa-miR-24-3p, hsa-miR-25-3p, hsa-miR-298, hsa-miR-301a-5p, hsa-miR-301b-5p, hsa-miR-30b-3p, hsa-miR-30c-1-3p, hsa-miR-30c-2-3p, hsa-miR-3118, hsa-miR-3122, hsa-miR-3160-3p, hsa-miR-3164, hsa-miR-3165, hsa-miR-3170, hsa-miR-3191-5p, hsa-miR-32-5p, hsa-miR-326, hsa-miR-330-5p, hsa-miR-335-5p, hsa-miR-34b-3p, hsa-miR-3614-5p,
hsa-miR-3622b-5p, hsa-miR-363-3p, hsa-miR-363-5p, hsa-miR-3658, hsa-miR-3667-5p, hsa-miR-367-3p, hsa-miR-3680-3p, hsa-miR-3689a-3p, hsa-miR-3689b-3p, hsa-miR-3689c, hsa-miR-382-3p, hsa-miR-383-3p, hsa-miR-3913-5p, hsa-miR-3921, hsa-miR-3973, hsa-miR-4284, hsa-miR-4287, hsa-miR-4325, hsa-miR-4329, hsa-miR-4428, hsa-miR-4433a-3p, hsa-miR-4452, hsa-miR-4480, hsa-miR-4487, hsa-miR-450a-1-3p,
hsa-miR-450b-5p, hsa-miR-4524a-3p, hsa-miR-4524b-3p, hsa-miR-455-3p, hsa-miR-4635, hsa-miR-4640-5p, hsa-miR-4653-5p, hsa-miR-4659a-3p, hsa-miR-4659b-3p, hsa-miR-4670-3p, hsa-miR-4685-3p, hsa-miR-4726-5p, hsa-miR-4728-5p, hsa-miR-4742-3p, hsa-miR-4768-3p, hsa-miR-4778-3p, hsa-miR-483-5p, hsa-miR-485-5p, hsa-miR-4999-5p, hsa-miR-499a-5p, hsa-miR-504-3p, hsa-miR-507, hsa-miR-5088-3p, hsa-miR-510-3p, hsa-miR-516b-5p,
hsa-miR-5186, hsa-miR-518c-5p, hsa-miR-5193, hsa-miR-5197-3p, hsa-miR-519d-3p, hsa-miR-526b-3p, hsa-miR-526b-5p, hsa-miR-548ao-3p, hsa-miR-548av-5p, hsa-miR-548az-5p, hsa-miR-548e-5p, hsa-miR-548k, hsa-miR-548t-5p, hsa-miR-550b-2-5p, hsa-miR-557, hsa-miR-5571-5p, hsa-miR-558, hsa-miR-5693, hsa-miR-6089, hsa-miR-627-3p, hsa-miR-630, hsa-miR-6499-3p, hsa-miR-6500-3p, hsa-miR-6513-5p, hsa-miR-6516-5p,
hsa-miR-670-3p, hsa-miR-6734-3p, hsa-miR-6745, hsa-miR-6749-3p, hsa-miR-6764-3p, hsa-miR-6778-3p, hsa-miR-6779-5p, hsa-miR-6780a-3p, hsa-miR-6780a-5p, hsa-miR-6785-5p, hsa-miR-6788-5p, hsa-miR-6799-5p, hsa-miR-6808-3p, hsa-miR-6820-3p, hsa-miR-6824-3p, hsa-miR-6832-3p, hsa-miR-6844, hsa-miR-6855-5p, hsa-miR-6875-3p, hsa-miR-6881-3p, hsa-miR-6883-5p, hsa-miR-6884-5p, hsa-miR-7106-5p, hsa-miR-7111-3p, hsa-miR-7155-5p,
hsa-miR-758-3p, hsa-miR-7703, hsa-miR-7977, hsa-miR-8054, hsa-miR-877-3p, hsa-miR-887-5p, hsa-miR-92a-3p, hsa-miR-92b-3p, hsa-miR-93-5p
